ING2
Homo sapiens, miEAA, TransmiR Transcription factors precursor

microRNAs (338):
hsa-mir-6767, hsa-mir-4453, hsa-mir-3657, hsa-mir-3691, hsa-mir-1290, hsa-mir-1181, hsa-mir-3648-2, hsa-mir-3973, hsa-mir-301b, hsa-mir-1278, hsa-mir-6842, hsa-mir-6834, hsa-mir-4782, hsa-mir-6514, hsa-mir-550a-1, hsa-mir-140, hsa-mir-4781, hsa-mir-3128, hsa-mir-6800, hsa-mir-10392, hsa-mir-378d-2, hsa-mir-7705, hsa-mir-2278, hsa-mir-7106, hsa-mir-568,
hsa-mir-671, hsa-mir-937, hsa-mir-6759, hsa-mir-10396a, hsa-mir-24-1, hsa-mir-4730, hsa-mir-5692c-2, hsa-mir-4469, hsa-mir-6735, hsa-mir-26a-2, hsa-mir-922, hsa-mir-320a, hsa-mir-636, hsa-mir-1302-2, hsa-mir-6856, hsa-mir-6081, hsa-mir-4326, hsa-mir-593, hsa-mir-8078, hsa-mir-6742, hsa-mir-3150a, hsa-mir-4467, hsa-mir-6780b, hsa-mir-8063, hsa-mir-6505,
hsa-mir-3655, hsa-mir-2277, hsa-mir-499a, hsa-mir-3191, hsa-mir-6851, hsa-mir-6862-1, hsa-mir-6512, hsa-mir-3960, hsa-mir-6739, hsa-mir-107, hsa-mir-6869, hsa-mir-12119, hsa-mir-1255a, hsa-mir-151a, hsa-mir-4470, hsa-mir-3909, hsa-mir-6770-1, hsa-mir-17, hsa-mir-4659a, hsa-mir-1236, hsa-mir-4658, hsa-mir-4804, hsa-mir-1825, hsa-mir-6749, hsa-mir-4295,
hsa-mir-562, hsa-mir-761, hsa-mir-6874, hsa-mir-4796, hsa-mir-8075, hsa-mir-1234, hsa-mir-16-1, hsa-mir-6776, hsa-mir-212, hsa-mir-2116, hsa-mir-597, hsa-mir-130b, hsa-mir-607, hsa-mir-7-3, hsa-mir-101-2, hsa-mir-577, hsa-mir-5188, hsa-mir-106b, hsa-mir-4442, hsa-mir-553, hsa-mir-5088, hsa-mir-5696, hsa-mir-4258, hsa-mir-5706, hsa-mir-3944,
hsa-mir-6754, hsa-mir-19b-1, hsa-mir-3651, hsa-mir-3939, hsa-mir-4441, hsa-mir-6755, hsa-mir-1178, hsa-mir-4633, hsa-mir-4655, hsa-mir-3692, hsa-mir-4315-2, hsa-mir-6873, hsa-mir-4700, hsa-mir-616, hsa-mir-4512, hsa-mir-15a, hsa-mir-1322, hsa-mir-3917, hsa-mir-4635, hsa-mir-6133, hsa-mir-4485, hsa-mir-3155a, hsa-mir-6799, hsa-mir-3165, hsa-mir-3163,
hsa-mir-4315-1, hsa-mir-6070, hsa-mir-3680-2, hsa-mir-1537, hsa-mir-5687, hsa-mir-3193, hsa-mir-3912, hsa-mir-548d-1, hsa-mir-3180-4, hsa-mir-22, hsa-mir-3146, hsa-mir-33a, hsa-mir-30b, hsa-mir-1289-1, hsa-mir-590, hsa-mir-5697, hsa-mir-1296, hsa-mir-6766, hsa-mir-1914, hsa-mir-627, hsa-mir-7976, hsa-mir-4665, hsa-mir-3153, hsa-mir-6859-1, hsa-mir-4695,
hsa-mir-548c, hsa-mir-940, hsa-mir-548a-3, hsa-mir-5581, hsa-mir-4427, hsa-mir-3199-2, hsa-mir-4504, hsa-mir-6893, hsa-mir-591, hsa-mir-128-1, hsa-mir-18a, hsa-mir-6762, hsa-mir-550a-2, hsa-mir-32, hsa-mir-550a-3, hsa-mir-4498, hsa-mir-25, hsa-mir-4795, hsa-mir-555, hsa-mir-6846, hsa-mir-132, hsa-mir-7-1, hsa-mir-4742, hsa-mir-3677, hsa-mir-643,
hsa-mir-4771-2, hsa-mir-6825, hsa-mir-548o-2, hsa-mir-12121, hsa-mir-581, hsa-mir-1292, hsa-mir-933, hsa-mir-628, hsa-mir-589, hsa-mir-5584, hsa-mir-1255b-2, hsa-mir-6741, hsa-mir-6783, hsa-mir-15b, hsa-mir-6750, hsa-mir-1291, hsa-mir-3173, hsa-mir-3140, hsa-mir-3652, hsa-mir-6734, hsa-mir-658, hsa-mir-7110, hsa-mir-6806, hsa-mir-942, hsa-mir-4762,
hsa-mir-6511a-1, hsa-mir-659, hsa-mir-575, hsa-mir-4706, hsa-mir-663a, hsa-mir-1302-3, hsa-mir-4482, hsa-mir-943, hsa-mir-548ar, hsa-mir-4534, hsa-mir-5090, hsa-mir-1302-10, hsa-mir-611, hsa-mir-103a-2, hsa-mir-1180, hsa-mir-4765, hsa-mir-3162, hsa-mir-3661, hsa-mir-6084, hsa-mir-6501, hsa-mir-4729, hsa-mir-6862-2, hsa-mir-4515, hsa-mir-4755, hsa-mir-6866,
hsa-mir-4716, hsa-mir-609, hsa-mir-6849, hsa-mir-3926-1, hsa-mir-6820, hsa-mir-544b, hsa-mir-12136, hsa-mir-12133, hsa-mir-1183, hsa-mir-19a, hsa-mir-6729, hsa-mir-4751, hsa-mir-2110, hsa-mir-3122, hsa-mir-4774, hsa-mir-3136, hsa-mir-6826, hsa-mir-9851, hsa-mir-635, hsa-mir-6733, hsa-mir-4511, hsa-mir-6889, hsa-mir-3684, hsa-mir-4449, hsa-mir-939,
hsa-mir-6761, hsa-mir-1307, hsa-mir-6090, hsa-mir-6807, hsa-mir-613, hsa-mir-6132, hsa-mir-378a, hsa-mir-4644, hsa-mir-6508, hsa-mir-6837, hsa-mir-6509, hsa-mir-6758, hsa-mir-4688, hsa-mir-23b, hsa-mir-6515, hsa-mir-7112, hsa-mir-3913-1, hsa-mir-6877, hsa-mir-3654, hsa-mir-1843, hsa-mir-4263, hsa-mir-7109, hsa-mir-6822, hsa-mir-1343, hsa-mir-7706,
hsa-mir-6125, hsa-mir-7856, hsa-mir-6812, hsa-mir-4799, hsa-mir-6855, hsa-mir-6775, hsa-mir-185, hsa-mir-3160-1, hsa-mir-6844, hsa-mir-93, hsa-mir-1268b, hsa-mir-6847, hsa-mir-20a, hsa-mir-4660, hsa-mir-3610, hsa-mir-6859-3, hsa-mir-4777, hsa-mir-554, hsa-mir-3192, hsa-mir-877, hsa-mir-6848, hsa-mir-10397, hsa-mir-3177, hsa-mir-2861, hsa-mir-4681,
hsa-mir-6529, hsa-mir-10393, hsa-mir-8055, hsa-mir-27b, hsa-mir-10399, hsa-mir-647, hsa-mir-1302-11, hsa-mir-3121, hsa-mir-3133, hsa-mir-3158-1, hsa-mir-6840, hsa-mir-4440, hsa-mir-4434, hsa-mir-2909, hsa-mir-1469, hsa-mir-8066, hsa-mir-6726, hsa-mir-4517, hsa-mir-4668, hsa-mir-4458, hsa-mir-4438, hsa-mir-2467, hsa-mir-4794, hsa-mir-3678, hsa-mir-548e,
hsa-mir-4448, hsa-mir-548aw, hsa-mir-3614, hsa-mir-6751, hsa-mir-4757, hsa-mir-4525, hsa-mir-6778, hsa-mir-16-2, hsa-mir-548l, hsa-mir-30d, hsa-mir-5582, hsa-mir-6839, hsa-mir-92a-1
